Organism: Homo sapiens
Source: miEAA, NPInter mature

microRNAs (18):
hsa-miR-5195-3p hsa-miR-224-3p hsa-miR-145-3p hsa-miR-665 hsa-miR-335-3p hsa-miR-136-3p hsa-miR-330-3p hsa-miR-4328 hsa-miR-519e-3p hsa-miR-6835-3p hsa-miR-151a-3p hsa-miR-508-3p hsa-miR-515-3p hsa-miR-654-3p hsa-miR-766-3p hsa-miR-142-3p hsa-miR-1276 hsa-miR-2278

microRNA set: EFNA3
